# pyruvate dehydrogenase (acetyl-transferring) kinase activity

Organism: Drosophila melanogaster
Source: Gene Ontology annotations
Aspect: molecular function
Evidence codes: IBA biological aspect of ancestor; IEA electronic annotation; ISS sequence or structural similarity

Catalysis of the reaction: ATP + L-seryl-[pyruvate dehydrogenase E1 alpha subunit] = ADP + H+ + O-phospho-L-seryl-[pyruvate dehydrogenase E1 alpha subunit].

Genes annotated directly (1):
- Pdk (Pyruvate dehydrogenase kinase): enables, IEA; ISS; IBA

Identifier: GO:0004740
Parent terms: is a protein serine/threonine kinase activity
